Relations of Homo sapiens TMEM47 in MSigDB transcription factor motif sets, through Pathway Commons

TMEM47 has its expression controlled by FOXQ1; GATA1; KAT2B; LEF1; MAFG; MECOM; MYC; NFE2L1; SRF; TFCP2.